Atg8-family conjugating enzyme activity
Danio rerio, Gene Ontology annotations

Isoenergetic transfer of an Atg8 family modifier from one protein to a phosphatidylethanolamine or phosphatidylserine on a membrane, via the reaction X-Atg8 + Y = Y-Atg8 + X.

Identifier: GO:0141046
Synonyms: APG8 conjugating enzyme activity; Atg8-like conjugating activity
Parent terms: is a ubiquitin-like protein conjugating enzyme activity
Aspect: molecular function
Evidence codes: IBA biological aspect of ancestor; ISS sequence or structural similarity

Genes annotated directly (1):
- atg3 (autophagy related 3): enables, ISS; IBA
